Organism: Homo sapiens
Source: Harmonizome dataset KEA Substrates of Kinases
Set type: kinase
Association: substrate-kinase associations from low-throughput or high-throughput phosphoproteomics data
Measurement: association by data aggregation

Genes (12):
DNAJB1, MAPK11, MAPK14, TH, MAPK9, MAPK6, MAPK4, EEF2K, PLA2G4A, MAPK1, TP53, SEPTIN8

Gene list: MAPKAPK5
mitogen-activated protein kinase-activated protein kinase 5. The protein encoded by this gene is a tumor suppressor and member of the serine/threonine kinase family. In response to cellular stress and proinflammatory cytokines, this kinase is activated through its phosphorylation by MAP kinases including MAPK1/ERK, MAPK14/p38-alpha, and MAPK11/p38-beta. The encoded protein is found in the nucleus but translocates to the cytoplasm upon phosphorylation and activation. This kinase phosphorylates heat shock protein HSP27 at its physiologically relevant sites. Two alternately spliced transcript variants of this gene encoding distinct isoforms have been reported. [provided by RefSeq, Nov 2012] (NCBI Entrez Gene Database, 8550)
Link: http://www.ncbi.nlm.nih.gov/gene/8550
